Organism: Mus musculus
Source: Gene Ontology annotations
Aspect: biological process
Evidence codes: IDA direct assay; IEA electronic annotation; IMP mutant phenotype; ISO sequence orthology; ISS sequence or structural similarity

Genes annotated directly (16):
- Ccl21b (C-C motif chemokine ligand 21B (leucine)): acts upstream of or within, ISO PMID:9300671
- Cdk6 (cyclin dependent kinase 6): involved in, IEA; ISO
- Dll1 (delta like canonical Notch ligand 1): acts upstream of or within, IDA (negatively regulates myeloid cell differentiation) PMID:16621992
- Gata2 (GATA binding protein 2): acts upstream of or within, IMP (negatively regulates myeloid cell differentiation) PMID:16621992
- Gpr171 (G protein-coupled receptor 171): acts upstream of or within, IDA PMID:23022127; IMP PMID:23022127
- Hmgb3 (high mobility group box 3): acts upstream of or within, IDA PMID:12714519
- Hoxa9 (homeobox A9): involved in, IDA PMID:11438208
- Hoxb8 (homeobox B8): involved in, IDA PMID:11438208
- Itpkb (inositol 1,4,5-trisphosphate 3-kinase B): acts upstream of or within, IMP PMID:18339802
- Meis1 (Meis homeobox 1): involved in, IDA PMID:11438208
- Meis2 (Meis homeobox 2): involved in, IDA PMID:11438208
- Nfkbia (nuclear factor of kappa light polypeptide gene enhancer in B cells inhibitor, alpha): acts upstream of or within, IMP (occurs in bone marrow) PMID:15845452
- Ptk2b (PTK2 protein tyrosine kinase 2 beta): involved in, IEA; ISO
- Rbm15 (RNA binding motif protein 15): acts upstream of or within, IDA PMID:17283045; IMP PMID:17283045
- Twist2 (twist basic helix-loop-helix transcription factor 2): acts upstream of or within, IMP (occurs in bone marrow; negatively regulates myeloid cell differentiation) PMID:19090621
- Zfp36 (zinc finger protein 36): acts upstream of or within, IMP (occurs in bone marrow; negatively regulates myeloid cell differentiation) PMID:11588035

Genes annotated directly: involved in, ISS; IEA; ISO (5):
Ctr9, Paf1, Leo1, Skic8, Cdc73

Further genes annotated to more specific terms (72):
- Lyn (Lyn proto-oncogene, Src family tyrosine kinase)
- Zfp36l1 (zinc finger protein 36, C3H type-like 1)
- Adipoq (adiponectin, C1Q and collagen domain containing)
- Gpr137 (G protein-coupled receptor 137)
- Stat5a (signal transducer and activator of transcription 5A)
- Prmt1 (protein arginine N-methyltransferase 1)
- Stac2 (SH3 and cysteine rich domain 2)
- Zbtb46 (zinc finger and BTB domain containing 46)
- Ptpn2 (protein tyrosine phosphatase, non-receptor type 2)
- Fstl3 (follistatin-like 3)
- Mafb (MAF bZIP transcription factor B)
- Inpp5d (inositol polyphosphate-5-phosphatase D)
- Pilrb1 (paired immunoglobin-like type 2 receptor beta 1)
- Gpr68 (G protein-coupled receptor 68)
- Ubash3b (ubiquitin associated and SH3 domain containing, B)
- Lmo2 (LIM domain only 2)
- Tob2 (transducer of ERBB2, 2)
- Qki (quaking, KH domain containing RNA binding)
- Sfrp1 (secreted frizzled-related protein 1)
- Pik3r1 (phosphoinositide-3-kinase regulatory subunit 1)
- Nf1 (neurofibromin 1)
- Lrrc17 (leucine rich repeat containing 17)
- Trib1 (tribbles pseudokinase 1)
- Rab44 (RAB44, member RAS oncogene family)
- C1qc (complement component 1, q subcomponent, C chain)
- Runx1 (runt related transcription factor 1)
- Rara (retinoic acid receptor, alpha)
- Erfe (erythroferrone)
- Clec2d (C-type lectin domain family 2, member d)
- Myc (Myc proto-oncogene, bHLH transcription factor)
- Tcta (T cell leukemia translocation altered gene)
- Csf1r (colony stimulating factor 1 receptor)
- Myb (Myb proto-oncogene, transcription factor)
- Ifnb1 (interferon beta 1, fibroblast)
- Gpr137b (G protein-coupled receptor 137B)
- Ldb1 (LIM domain binding 1)
- Zfpm1 (zinc finger protein, multitype 1)
- Gabpa (GA repeat binding protein, alpha)
- Tnfrsf11b (tumor necrosis factor receptor superfamily, member 11b (osteoprotegerin))
- Prdm16 (PR domain containing 16)
- Il4 (interleukin 4)
- Ifng (interferon gamma)
- Ypel4 (yippee like 4)
- Inpp4b (inositol polyphosphate-4-phosphatase, type II)
- Nme1 (NME/NM23 nucleoside diphosphate kinase 1)
- Ltf (lactotransferrin)
- Ceacam1 (CEA cell adhesion molecule 1)
- Ccl3 (C-C motif chemokine ligand 3)
- Tnfaip6 (tumor necrosis factor alpha induced protein 6)
- Fbn1 (fibrillin 1)
- Ctnnb1 (catenin beta 1)
- Tjp2 (tight junction protein 2)
- Taok3 (TAO kinase 3)
- Cldn18 (claudin 18)
- Hoxa5 (homeobox A5)
- Pf4 (platelet factor 4)
- Clec2g (C-type lectin domain family 2, member g)
- Pias3 (protein inhibitor of activated STAT 3)
- Calca (calcitonin/calcitonin-related polypeptide, alpha)
- Stat5b (signal transducer and activator of transcription 5B)
- Tmem178 (transmembrane protein 178)
- Gpr55 (G protein-coupled receptor 55)
- Fbxw7 (F-box and WD-40 domain protein 7)
- Cib1 (calcium and integrin binding 1)
- Thoc5 (THO complex 5)
- Cartpt (CART prepropeptide)
- Hspa9 (heat shock protein family A (Hsp70) member 9)
- Cul4a (cullin 4A)
- Clec2i (C-type lectin domain family 2, member i)
- Hoxa7 (homeobox A7)
- Klf13 (Kruppel-like transcription factor 13)
- Apcs (amyloid P component, serum)

GO term: negative regulation of myeloid cell differentiation
Any process that stops, prevents, or reduces the frequency, rate or extent of myeloid cell differentiation.
Identifier: GO:0045638
Synonyms: down regulation of myeloid cell differentiation; down-regulation of myeloid cell differentiation; downregulation of myeloid cell differentiation
Parent terms: is a negative regulation of cell differentiation; is a regulation of myeloid cell differentiation
Regulates: negatively regulates myeloid cell differentiation
Child terms with annotated genes: negative regulation of myeloid leukocyte differentiation (59); negative regulation of erythrocyte differentiation (11); negative regulation of megakaryocyte differentiation (5); negative regulation of platelet formation (1)
